Phenotype: chemical compound accumulation: increased (D-glucose 6-phosphate)
Species: Saccharomyces cerevisiae S288C
Database: Saccharomyces Genome Database phenotype annotations
Parent terms: is a chemical compound accumulation: increased

Genes whose perturbation gives this phenotype (5):
- CDC48 (AAA family ATPase CDC48): conditional, classical genetics, 5.4-fold increase in glucose 6-phosphate relative to wt PMID:36761826
- ERG6 (sterol 24-C-methyltransferase): null, classical genetics, catechol (1.6mg/ml), 9.19-fold increase in the levels of D-glucose 6-phosphate in the null mutant treated with catechol c PMID:38450166
- HXK2 (hexokinase 2): null, classical genetics PMID:33022992; null, classical genetics, glucose (2%), glucose-6-phosphate content is higher in the null mutant relative to wt in both glucose and fructose PMID:38697344
- PFK1 (6-phosphofructokinase subunit alpha): null, classical genetics PMID:2965996
- PFK2 (6-phosphofructokinase subunit beta): null, classical genetics PMID:2965996
